Disease: seborrheic keratosis
Species: Danio rerio
Database: Alliance of Genome Resources disease annotations
Description: Benign eccrine poromas that present as multiple oval, brown-to-black plaques, located mostly on the chest and back. The age of onset is usually in the fourth or fifth decade.
Identifier: DOID:6498
Synonyms: keratosis seborrheica; seborrheic keratoses
Parent terms: is a keratosis; is a acanthoma; is a skin benign neoplasm
Evidence codes: IEA electronic annotation

Associated genes (5):
- anxa1c (annexin A1c): marker via orthology, IEA based on ANXA1 (Hsa)
- anxa1a (annexin A1a): marker via orthology, IEA based on ANXA1 (Hsa)
- anxa1d (annexin A1d): marker via orthology, IEA based on ANXA1 (Hsa)
- anxa1b (annexin A1b): marker via orthology, IEA based on ANXA1 (Hsa)
- pik3ca (phosphatidylinositol-4,5-bisphosphate 3-kinase, catalytic subunit alpha): implicated via orthology, IEA based on PIK3CA (Hsa)
